PANC1
Homo sapiens, Harmonizome dataset DepMap CRISPR Gene Dependency

Link: https://depmap.org/portal/cell_line/ACH-000164
Set type: cell line
Association: gene-cell line associations by sensitivity of cell line to gene knockdown
Measurement: relative cell proliferation

Genes (221):
OPA3, ATAD3B, EIF2AK1, KLHL12, HK1, MIGA2, OMA1, RMDN3, MTX2, ZEB1, OR11H4, AP2B1, KCTD5, APTX, MORF4L2, ATG2A, RASAL2, OR4K2, OLFML2A, VAPA, ZNF223, HAX1, MFF, ZNF548, SLC52A1,
NF1, HOXD12, STEAP3, NRXN1, ZNF451, VN1R2, PHYHD1, PTCRA, RAB5C, DPEP3, TMEM11, MLNR, SPRED2, PATE4, DELE1, LIPC, SYT11, MT1H, KRT27, SRPX, SLC25A20, PEX10, FCHO2, PATL1, IP6K2,
SPRING1, ACOX1, ZNF683, BASP1, CLPB, HTRA2, OR4K5, LTB4R2, REV1, SMAD3, TPRG1L, ITPKA, OR4N5, COMT, DQX1, CTAGE1, PCSK1N, DHRS13, MIEF1, SLC28A3, SLC38A7, ELOVL5, SCAF4, GLB1L, ACSM3,
CELA2B, ZNF226, DDX17, GPR151, PEX5, VPS13A, MTCH2, OR5AU1, GLCCI1, ZNF324B, TOR1B, SELENBP1, PGRMC2, MIB1, DZIP1, ZFYVE19, MPST, PLAC8, SPATA31E1, DPY19L2, POTEM, PEX6, ZNF230, MFSD6, TPCN1,
PET100, MPHOSPH6, CHRNB1, AAGAB, CLVS1, PPP4R3B, CCDC144A, HSD3B7, VIPAS39, MYRIP, ATP2A1, SMPD4, TSLIG3C, MNMIP1, SIN3B, ASH2L, MUSTN1, TBC1D30, CHCHD3, PEX13, EMC2, LEMD2, DMKN, MTX1, DDI2,
AAAS, RETREG3, PEX1, CCL27, ESCO2, PLA2G6, NCAN, MAPT, SYT17, TRABD2A, LIN37, HSD17B4, ZNF667, PCDH8, AJUBA, FAM3C, FRYL, NT5C3B, SRARP, TAOK1, TIMM17A, RPRD2, RERE, NPFF, DUOXA1,
SACK1B, CILP2, UCN2, SEC14L4, SREBF1, CEMIP2, DIAPH3, EMC6, MYO1A, HTR3A, DHRS7B, SMIM17, LCN2, FAM222B, CALM2, NUP188, CERS1, ARHGEF38, PHF24, TFF1, TSPOAP1, COP1, FLII, MYBL1, ZNF382,
OR4K15, PTDSS1, PROKR1, FNDC8, DET1, CLIC6, SPATA31A7, PLSCR3, TMIGD1, LMNA, DGAT2, ATP6V1B1, ECM1, ACSL3, RIPK3, TXNRD2, CHST15, MICALL1, AP3M2, CLCNKB, TRIR, C17orf67, SPINK4, GATD1, MAVS,
AQP2, ZNF606, NECAP2, PPL, UGT2B17, DCUN1D3, OTOA, FAAH, PIP5KL1, GABRQ, OTUD1, RBM18, COMTD1, XPNPEP3, RTRAF, TPD52L2, EVA1C, LCTL, BHLHE41, TIGD3, PAGE2
